Set: PMC2810662-gb-2009-10-11-r121-S6.XLSX-Sheet2-NFATC1 NFATC1
Species: Homo sapiens
Database: Enrichr library Rummagene transcription factors
Study: PMC2810662
Set type: gene sets mined from supplementary tables of open-access papers
Resource: https://rummagene.com/

Genes (10):
- BCL6 (BCL6 transcription repressor)
- ETS1 (ETS proto-oncogene 1, transcription factor)
- FOS (Fos proto-oncogene, AP-1 transcription factor subunit)
- GATA2 (GATA binding protein 2)
- IRF7 (interferon regulatory factor 7)
- IRF8 (interferon regulatory factor 8)
- MAFB (MAF bZIP transcription factor B)
- MYBL2 (MYB proto-oncogene like 2)
- RARA (retinoic acid receptor alpha)
- STAT1 (signal transducer and activator of transcription 1)
